# nonsyndromic congenital nail disorder 3

Organism: Rattus norvegicus
Source: Rat Genome Database disease ontology annotations
Evidence codes: ISO sequence orthology

A nonsyndromic congenital nail disorder that is characterized by white discoloration of the nails.

Genes annotated directly (1):
- Plcd1 (phospholipase C, delta 1): ISO from OMIM; ISO from ClinVar PMID:25741868

Identifier: DOID:0080081
Synonyms: LEUKONYCHIA TOTALIS AND/OR PARTIALIS; NDNC3; PLCD1-RELATED CONDITION
Parent terms: is a autosomal dominant disease; is a autosomal recessive disease; is a nonsyndromic congenital nail disorder; is a Leukonychia Totalis
